# ribosome assembly

Organism: Candida dubliniensis CD36
Source: Gene Ontology annotations
Aspect: biological process
Evidence codes: IEA electronic annotation

The aggregation, arrangement and bonding together of the mature ribosome and of its subunits.

Genes annotated directly (1):
- NIP7 (ribosome biogenesis protein NIP7): acts upstream of or within, IEA

Further genes annotated to more specific terms (3):
- RPS28B (40S ribosomal protein eS28)
- MRT4 (mRNA turnover protein MRT4)
- CD36_32660 (translation initiation factor 6)

Identifier: GO:0042255
Parent terms: is a membraneless organelle assembly; part of ribosome biogenesis
Child terms with annotated genes: ribosomal large subunit assembly (1); ribosomal small subunit assembly (1); cytosolic ribosome assembly (1)
